Organism: Pseudomonas aeruginosa PAO1
Source: Gene Ontology annotations
Aspect: molecular function
Evidence codes: IBA biological aspect of ancestor

Genes annotated directly (2):
- aspP: enables, IBA
- PA5176 (ADP-ribose diphosphatase NudE): enables, IBA

GO term: ADP-sugar pyrophosphatase activity
Catalysis of the reaction: ADP-sugar + H2O = AMP + alpha-D-aldose 1-phosphate.
Identifier: GO:0019144
Synonyms: ADP-sugar diphosphatase activity
Parent terms: is a pyrophosphatase activity
